# Prdm5 (PR domain containing 5)

Organism: Mus musculus
Source: ChIP-Atlas target genes
Method: ChIP-seq peaks within 1 kb of the transcription start site, averaged over public experiments; at most 1,000 genes are listed

Genes ranked by mean peak score (701):
Snx12, Kmt2a, Smim30, Bub3, C1qbp, Postn, Lig4, Abhd13, Clock, Syt8, Zfp672, Slc5a5, Serpinh1, Zscan26, Srpx, Naglu, Nsmf, Dmxl1, Usp20, BC005624, Mkx, Atg16l2, Atxn7l3, Cnmd, Adamts2,
Hspe1, Hspd1, Zfp523, C1qc, Cdt1, Mapk14, Tef, Trim35, Golph3, Tm7sf3, Chd8, Ogfrl1, Atg7, Tex261, Slc25a25, Naif1, Lmod1, Mettl24, Irf2bp1, Bckdk, Clmp, Bag2, Serinc4, Hypk, Cr1l,
Zfp143, Oasl1, Slc39a13, Slc35a4, Apbb3, Eps8, Pdgfra, Prcd, Pole3, 4933430I17Rik, Rcn1, Ptpn12, Naa38, Cyb5d1, Rubcn, Tmem63b, Mrpl14, Eif2s1, Atp6v1d, Cemip2, Strn, Prkd3, Hells, Asmt, Ap3b1,
Rybp, Foxf1, Zfp219, Ddb1, Exoc2, Fam227a, Cby1, Psmd3, Wnt10b, Setd4, Oas1c, Oas1b, Ercc5, Rbms1, Xab2, Pet100, Bbs5, Atp6v1g1, Klf3, Cbll1, Adra2a, Rab23, Smim13, C1ql4, Fryl,
Arhgap10, Esd, Wdr37, Ccdc171, Rfc2, Plekhg3, Tpgs1, Smpd1, Smim14, Vmn2r4, Rab32, Prps1l3, Mipol1, Yeats2, Sec23ip, Ints13, Fgfr1op2, Srsf4, Cep70, Marveld1, Sec63, Rev1, Atosb, Cd2bp2, Ncapg,
Vash2, Cbx2, Gpt2, Nat2, Arpp19, Trim39, Fbxl19, Noct, Agap3, Pik3ca, Map3k7, Tmem11, Snai1, Zfp37, Ttc7, Gxylt2, C1ql3, Aox4, Llgl1, Zbtb7a, Pomt1, Herpud2, Nrp1, Chmp4b, Rara,
Gltp, Etv5, Fbxl14, Phf21b, Gde1, Rab5c, Tfap2a, Arhgef25, Tusc2, Lpin2, Prpf4, Cdc26, Ddx47, Ankrd40, Uggt1, Tmem134, Kmt5b, Rfx2, Dck, Usp36, Lrrtm3, Tmem175, Gak, Ttc41, Hsp90b1,
Gsdme, Ube2j1, Tdg, Fgf15, Ddx23, Mknk2, Mia3, Tspan9, Sec22c, Pura, Kpna3, Sdad1, Nup205, Tmem120b, Gmppa, Smoc2, Trpc4ap, Prdm15, Stk24, H1f2, Cfap58, Bcat1, Ppp1r12c, Trir, Zfc3h1,
Thap2, Rnf187, Rock1, Tmem123, Afg2b, Rhot1, Cacna1c, Tmod1, Pygo1, Tarbp1, Srsf3, Sephs1, Ifit1bl2, Ifit1, Gse1, Nudt13, Mapk8ip3, Fam53a, Stk25, Thoc6, Hcfc1r1, Mcoln1, Cox20, Sap30l, Esyt2,
Nap1l1, Rbm18, Mrrf, Txndc9, Eif5b, Aip, Synpo2, Tiparp, Dvl3, Tmf1, Mrps26, Zfand5, Dlx4, Rttn, Trmt10a, Mttp, Lsm11, Habp2, Chmp6, Prorsd1, Anks1b, Cdc42ep1, Abtb2, Aurkb, Clip1,
Vdac3, Glo1, Cdk18, Agpat4, Peds1, Satb2, Hmgn3, Ube2g1, Dnah2, Slc37a2, Ubac1, Fastkd1, Soat2, Pex2, Nanp, Smim41, Sh3bp5, Rspo1, Pggt1b, Uqcrc1, Cdc16, Trappc4, Rps25, Ywhag, Cop1,
Ptger1, Calr3, 1700030K09Rik, Gpam, Otud1, Mrpl21, Ighmbp2, Map3k1, Foxd2, Mat2a, U2af1, Sgms1, Ctif, Ints2, Sspn, Dennd4a, Nfatc1, Tnk2, Wdr12, Carf, Scrib, Lrig3, Tpm2, Cipc, Jtb,
Rps6ka2, Rgs20, Oxsm, Ngly1, Zbed4, Ralbp1, Lrp4, Ddit4, Zfp781b, Rrm2, Gm3055, Fam110b, Dut, Zpbp2, Naprt, Slc7a1, Eif2s2, Ace, Lrriq3, Fpgt, Erlin2, Dipk1c, Epc2, Plec, Tmem183a,
Usp27x, Mtcl2, Cnot8, Tpr, Odr4, Daxx, Rbms3, Irak1bp1, Arhgef28, Tubg1, Retreg3, Pard3, Septin11, Napa, Sugp2, Fyb1, Armc6, Tigd2, Srsf6, Usp31, Riox2, Rap1gds1, Mrps31, Hnrnph1, Cbr4,
Prrt4, Cobl, Acsf3, Syt13, Fitm2, Zswim8, Cdadc1, Tmem161a, Dagla, P4ha3, Appl1, Zfp606, Rab5b, Lxn, Ppp1r14b, Dcxr, Tnfsfm13, Tnfsf12, Bgn, Zfp629, Rb1, Mosmo, Taf11, Psmb2, Camk1d,
Sfxn2, Arl3, Hibadh, Arnt, Pabpc1, Otos, Nelfa, Socs3, Mrpl44, Manbal, Atg10, H1f4, Nbeal1, Cs, Cnot11, Tmem260, Gabpb1, Bola1, Banp, Vps18, Neurl4, Lrrc14b, Kifap3, Acsl4, Klf10,
Dap3, Hnrnpf, Atf6, Wdr74, Ablim1, Mlec, Lyrm9, Hps5, Hikeshi, Gtf2h1, Cdo1, Mynn, Nup153, H1f3, Aebp2, Mn1, Rpgrip1l, Fto, Apc2, Pank3, Tulp4, Mrps17, Cul5, Atp6v1c2, Adamts4,
Tubgcp6, Nfatc3, Fdxacb1, Ctdsp1, Actr1b, Cfap68, Swi5, Prss23, Golga2, Adarb1, Tnip2, Rpl30, Kif13b, Vcl, Elp6, Ccdc85b, Pkd1, Neurl2, Myl9, Ctsa, Actn1, Zfp609, Top2b, Scfd1, Pakap,
Larp1b, Pofut4, Clp1, Alkbh2, Nup133, Mageb3, Ctdspl2, Jrk, Cltc, Washc2, Mrpl34, Gpat4, Abhd8, Sfswap, Zmiz1, Inpp5a, Actg1, Zfp521, Wsb2, Rpl39, Rcor1, Nasp, Msantd4, A430033K04Rik, Rnf157,
Wdr45b, Slc25a15, Txnl4a, Tmem69, Spats1, Mmut, Gpbp1l1, Naa12, Fads3, Eapp, Cenpq, Tctn3, Plekha8, Entpd1, Snrpc, Rptor, Zfp119a, Srxn1, Nipsnap3b, Rab3gap2, Zscan22, Me2, Gykl1, Gclm, Crnkl1,
Cfap61, Ttc36, Rps6ka4, Cyb5r1, Msmo1, Rab30, Tuba1a, Aar2, Rps29, Etf1, Zfp644, Dync2i1, Tsc22d3, Pcbp2, Dnaja2, Dmwd, Clasp2, AW146154, Gypc, Cavin3, C1d, Tanc1, Irf1, Zfp472, Tmem230,
Sh3pxd2b, Rbm43, Kras, Hexim1, Ddx18, Cd81, Akp3, Ptprcap, Zfp280b, Zfp119b, Trappc6b, Tjp1, Strn3, Rhobtb3, Polr2j, Nfatc2ip, Napepld, Id4, Ap4s1, Anp32a, Zic2, Zfp62, Upf1, Txn1, Tmem214,
Kdm6b, Dpy30, Romo1, Nfs1, Foxl2, Xndc1, Rnf121, Hip1r, Atl3, R3hdm2, Pde6d, Itga5, Cops7b, Zranb3, Ube4a, Tmem37, Rmdn3, R3hdm1, Tor1a, Tent5b, Zfp959, Zc3h7b, Kif1c, Inca1, Tns3,
Elmo3, Txndc5, Stxbp4, Mrpl39, Ido1, Ehmt1, Cox11, Col9a3, Zc3h10, Smad7, Ppp1r35, Ifitm3, Htra2, Fhl3, Trim47, Ptp4a3, Mettl26, Echdc2, Lrch4, Garnl3, Ankrd63, Pank1, Zfpl1, Slc29a1, Rrp15,
Gtf2h3, Eif2b1, Cdca5, Slc44a1, Prpf8, Fancg, Ptn, Tmem129, Tacc3, Snrnp48, Slc33a1, Sgpl1, Numa1, Gpd2, Gnai3, Dync2li1, Ccdc126, Pcyox1, Lhx8, Phlda3, Kmt5c, Sack1d, Snap47, Jmjd4, Tet3,
Osgin2, Dnajb12, Septin8, Med27, Guf1, Atp5po, Rrp1, Dennd4c, Rundc3a, Rrm2b, Pccb, Dym, Cntln, Brat1, Arfgap2, Tcirg1, Shprh, Cnnm4, Ahnak, Ring1, Spart, Fam234b, Ccdc57, Dus2, Ddx28,
Cenpt, Ift54, Sco2, Nup214, B3gnt2, H3c10, Ftsj1, Phf20l1, Mtrex, Dhx29, Tmem59, Tceanc2, Sfi1, Rrs1, Ccdc107, Rnf8, Chmp2a, Capn15, Ugdh, Resf1, Gemin6, Dbp, Slc12a6, Pkp2, Ccne1,
Unc119, Fam221a, Ndufv1, Zfp746, Timm13, Pacc1, Itpr1, Itpkb, Invs, Erp44, Amotl2, Mrpl2, Klc4, Usp5, Rpl38, Cdca3, Klhl15, Cand1, Atp8b2, Snx17, Eif2b4, Tlr2, Shpk, Gna13, Ctns,
Ccnd1
